Cell type: Secretory club cell, Lung, Lung Adenocarcinoma
Species: Homo sapiens
Database: CellMarker 2.0
Papers: Decoding the multicellular ecosystem of lung adenocarcinoma manifested as pulmonary subsolid nodules by single-cell RNA sequencing. Science advances 2021 (PMID 33571124)
Tissue: Lung
Condition: Lung Adenocarcinoma

Marker genes (1):
- SCGB1A1 (secretoglobin family 1A member 1): experiment (PMID 33571124)
